# membrane depolarization during action potential

Organism: Canis lupus familiaris
Source: Gene Ontology annotations
Aspect: biological process
Evidence codes: IBA biological aspect of ancestor; IEA electronic annotation; ISS sequence or structural similarity

The process in which membrane potential changes in the depolarizing direction from the negative resting potential towards the positive membrane potential that will be the peak of the action potential.

Genes annotated directly (3):
- CACNA1I (calcium voltage-gated channel subunit alpha1 I): involved in, IBA
- SCN10A (sodium voltage-gated channel alpha subunit 10): involved in, IEA; ISS; IBA
- CACNA1B (calcium voltage-gated channel subunit alpha1 B): involved in, IBA

Genes annotated directly: involved in, IEA (4):
- KCNH2 (potassium voltage-gated channel subfamily H member 2)
- SCN3B (sodium voltage-gated channel beta subunit 3)
- SCN2B (sodium voltage-gated channel beta subunit 2)
- SCN8A (sodium voltage-gated channel alpha subunit 8)

Genes annotated directly: involved in, IBA; IEA (7):
SCN2A SCN11A SCN1A SCN9A SCN3A SCN5A SCN4A

Further genes annotated to more specific terms (4):
- CACNB2 (calcium voltage-gated channel auxiliary subunit beta 2)
- HCN4 (hyperpolarization activated cyclic nucleotide gated potassium channel 4)
- CACNA1D (calcium voltage-gated channel subunit alpha1 D)
- CACNA2D1 (calcium voltage-gated channel auxiliary subunit alpha2delta 1)

Identifier: GO:0086010
Parent terms: is a membrane depolarization; part of action potential
Child terms with annotated genes: membrane depolarization during cardiac muscle cell action potential (8)
